# Primary mediastinal large B-cell lymphoma

Organism: Homo sapiens
Source: Orphanet rare diseases and associated genes

A rare subtype of diffuse large B-cell lymphoma (DLBCL), arising from B cells of thymic origin, predominantly affecting women between the ages of 20-30, and that usually presents with a bulky and rapidly expanding anterior mediastinal mass, often with pleural and pericardial effusions, and that can invade the lungs, superior vena cava, pleura, pericardium, and chest wall, leading to manifestations of cough, dyspnea, and superior vena cava syndrome.

Associated genes (2):
- XPO1 (exportin 1): candidate gene tested, PMID:27312795
- BCL6 (BCL6 transcription repressor): disease-causing somatic mutation(s), PMID:17116487

Identifier: ORPHA:98838
Parent terms: is a Diffuse large B-cell lymphoma
